Gene class: Cell line expression cluster 1: Neuronal - Visual perception
Species: Homo sapiens
Database: Human Protein Atlas

Genes (227):
AANAT ABCG4 ACLY ADCY1 ADGRB3 ADIG AGBL1 AGL AIPL1 AK4P3 ANKRD33 ANO2 APOBEC2 ARHGAP32 ARHGDIG ARL6 ARR3 ARSF ASMT ATOH7 ATP1A3 ATP1B2 ATP2B3 BCO1 BLMH
BPIFB4 BTBD8 C1QA C1QL3 C6orf141 CA4 CABP2 CABP5 CACNA1F CACNA1G CADPS CAMKK1 CAMKV CBLN1 CCDC13 CCDC60 CDHR1 CDKL4 CDKL5 CELF6 CHN2 CHODL CNTNAP5 COL25A1 CPLX3
CPLX4 CPNE6 CRHR1 CROCC CRX CRYBG3 CRYGB CTNND2 DAND5 DMD DOK6 DSCAML1 DST EFCAB10 ENSG00000268361 ENSG00000280571 ENSG00000285283 ENSG00000289692 ENSG00000289766 EPHA8 EYS FDCSP GABRA5 GABRA6 GABRR3
GALP GDF1 GIMD1 GIP GLRA1 GNAT1 GNAT2 GNB3 GNGT1 GPR62 GRM6 GSC2 GUCA1A GUCA1ANB-GUCA1A GUCY2D H2AC25 HPCA HR HTR1A IL11RA IMPG2 ISL2 JMY KATNIP KCNG4
KCNJ4 KCNV2 KIAA1614 LACTBL1 LHFPL3 LHX3 LHX4 LHX8 LMO1 LMO3 LMOD2 LOC122455340 LPGAT1 LRIT2 MAB21L2 MAK MAP3K19 MMD2 MPP3 MRLN MSI1 MYH6 NALF2 NEFL NEUROD1
NEUROD2 NEUROG1 NOS1AP NOS2 NPS NR2E3 NRL NTN3 NXNL1 OIT3 OR5D18 OTX2 PALMD PCARE PCBP4 PCDH8 PCDHAC2 PDC PDE4C PDE6A PDE6C PDE6H PINX1 PIWIL2 PLA2G12B
PLPPR1 PLPPR4 PNPLA3 PPEF1 PRPH2 PRRT1 PTER PTPN13 RAB41 RADX RASGEF1B RASGEF1C RASGRF2 RAX2 RBP3 RBP7 RCOR2 RCVRN RD3 RD3L REEP1 RFPL1 RGS9BP RHBDL3 RHOT1
RIPPLY1 ROBO3 RP1L1 RPGRIP1 RPRML RS1 RXRG SAMD11 SCAMP1 SDK2 SEMA6D SERINC4 SETD7 SFTPD SIX3 SLC13A4 SLC1A7 SLC22A8 SLC29A4 SLC6A15 SLC6A5 SMAD9 SMIM36 SMIM46 SNX32
SORCS2 SPATA46 SSTR2 ST6GALNAC5 SYNDIG1 TBC1D3 TBC1D3E TBR1 TLCD3B TMCC2 TMEM120B TMEM244 TMEM91 TPRX1 TPRX2 TRIM51G TRPM3 TULP1 UBTFL1 USP6 WASF3 WFIKKN2 ZDHHC22 ZFAT ZFPM2
ZNF462 ZNF679
